Organism: Rattus norvegicus
Source: Rat Genome Database disease ontology annotations
Evidence codes: ISO sequence orthology

Genes annotated directly (1):
- Socs1 (suppressor of cytokine signaling 1): ISO from OMIM; ISO from ClinVar PMID:25741868

Disease: Familial Autoinflammatory Syndrome, with or without Immunodeficiency
Characterized by onset of various autoimmune features usually in the first decades of life, although later onset has been reported. Caused by heterozygous mutation in the SOCS1 gene on chromosome 16p13. (OMIM)
Identifier: DOID:9002063
Synonyms: AISIMD
Parent terms: is a Hereditary Autoinflammatory Diseases
